Organism: Homo sapiens
Source: MSigDB 2026.2.Hs, BioCarta pathways

Members (23):
- ESR1 (estrogen receptor 1)
- IL6ST (interleukin 6 cytokine family signal transducer)
- ERBB4 (erb-b2 receptor tyrosine kinase 4)
- IL6R (interleukin 6 receptor)
- MAP2K1 (mitogen-activated protein kinase kinase 1)
- ERBB3 (erb-b2 receptor tyrosine kinase 3)
- PIK3CG (phosphatidylinositol-4,5-bisphosphate 3-kinase catalytic subunit gamma)
- MAPK3 (mitogen-activated protein kinase 3)
- PIK3CA (phosphatidylinositol-4,5-bisphosphate 3-kinase catalytic subunit alpha)
- EP300 (EP300 lysine acetyltransferase)
- PIK3R1 (phosphoinositide-3-kinase regulatory subunit 1)
- SHC1 (SHC adaptor protein 1)
- SOS1 (SOS Ras/Rac guanine nucleotide exchange factor 1)
- GRIP1 (glutamate receptor interacting protein 1)
- MAPK1 (mitogen-activated protein kinase 1)
- GRB2 (growth factor receptor bound protein 2)
- RAF1 (Raf-1 proto-oncogene, serine/threonine kinase)
- HRAS (HRas proto-oncogene, GTPase)
- IL6 (interleukin 6)
- STAT3 (signal transducer and activator of transcription 3)
- EGFR (epidermal growth factor receptor)
- CARM1 (coactivator associated arginine methyltransferase 1)
- ERBB2 (erb-b2 receptor tyrosine kinase 2)

Set: BIOCARTA_HER2_PATHWAY
Role of ERBB2 in Signal Transduction and Oncology. Her2 or ERBB2 belongs to a class of proteins having high homology with epidermal growth factor receptor (EGFR or ERBB1). It encodes a protein with the molecular weight of 185 KDa. Unlike other members of EGFR family, no ligand for Her2 has been found and it usually associates with members of ERBB1 family to form functional heterodimers. It has been shown that it can form dimers with ERBB (EGFR), ERBB3 and ERBB4 as well as gp130 subunits of IL-6 receptor. In at least some cell types, the association between gp130 and HRBB2 is essential for HRBB2-ERBB3 phosphorylation and subsequent MAP kinase signaling. Although ERBB1 can form homodimers, the signaling for ERBB1 is usually transient and the receptor undergoes internalization after ligand binding and activation. EGFR-HER2 complex increases the signaling capacity of EGFR by increasing the ligand affinity as well as the recycling of the heterodimer. Of all the ERBB heterodimers, ERBB2-ERBB3 heterodimers perhaps elicit the strongest signal. Removing ERBB3 from the cell has a drastic effect on ERBB2 mediated signaling and downstream effectors. The clinical importance of HER2 cannot be overstated. In addition, monoclonal antibody (Herceptin) against this receptor has been shown to be an effective treatment of breast cancer patients who have a high level of HER2 over expression.
